Organism: Homo sapiens
Source: Enrichr library Rummagene kinases
Set type: gene sets mined from supplementary tables of open-access papers
Resource: https://rummagene.com/

Genes (56):
UGT2B15, AKR1B10, AKR1B15, PHF11, UGT2B28, UGT2B4, TLE4, UGT2B17, CTSH, IGFL3, FRA10AC1, DHRS11, CDH3, UGT2B10, CRIM1, PROM2, CWH43, ARL4C, CHP2, CFB, ADH1C, ABCG2, HSD17B2, TRIB1, IL1R2,
ZSCAN29, NFKBIZ, CD14, CACNA1D, ARHGEF40, GNE, NF1, SYTL2, PLA2R1, IGFL4, UGT2B7, SERTAD4, AGT, ACOT4, AQP3, DHRS9, SOWAHB, ADH1B, ADH1A, DGKH, GCNT2, UGT2B11, TTC39B, PLAC8, LAMP3,
IGFL2, CLDN1, FBP1, SLC4A4, TNFSF15, PKIB

Set: PMC4060771-170289.f1.pdf-352-STK39 STK39
Study: PMC4060771
